# MASH1 promoter-coactivator complex

Organism: Homo sapiens
Source: Harmonizome dataset CORUM Protein Complexes
Set type: protein complex
Association: protein-protein complex associations from curated complexes
Measurement: association by literature curation

Genes (9):
H3C1, H4C15, HES1, CREBBP, NONO, SRC, POLR2A, PARP1, KAT2B

Link: http://mips.helmholtz-muenchen.de/genre/proj/corum/complexdetails.html?id=3137
